Gene set: transmembrane signaling receptor activity
Species: Homo sapiens
Database: Harmonizome dataset GO Molecular Function Annotations 2015
Description: Combining with an extracellular or intracellular signal and transmitting the signal from one side of the membrane to the other to initiate a change in cell activity. (Gene Ontology, GO_0004888)
Link: http://amigo.geneontology.org/amigo/term/GO:0004888
Set type: molecular function

Genes (1161):
OR4A16, NTRK3, CCR10, HTR1E, GABRR2, ADORA2A, DISP3, INPP5K, IL3RA, OR52I2, OR1K1, OR4K2, ACVR2A, OR1E2, PDGFRL, GPR34, CHRNB1, TYRO3, OR10A7, GPR83, OR5L1, CMKLR2, OR5M10, OR2J2, OR51A7,
OR2G2, GRIA4, CXCR4, APLNR, OR5AS1, GPR12, OR6F1, AVPR1A, PAX8, MAS1L, MC1R, SFRP4, ADGRL2, OR5B12, FPR2, FCER1G, OR1E1, TLR5, OR2A2, TAS2R16, OR10T2, OR2T27, MARCO, OR5AR1, PPARG,
OR2W1, GHRHR, GLP1R, GPR84, HCAR2, NPC1, CLEC1B, ADGRA2, CHRNA4, CLDN4, GPR88, LIFR, OR9Q1, GPR151, OR51L1, CHRM2, OR13C3, OR4C46, OR5K1, OR13C9, TAAR2, FGFR4, ERBB3, MCHR2, CCRL2,
OR10G4, EPHA3, MTNR1A, OR52A5, C5AR2, OR4D2, GPR152, OR52K1, NPY, OR1A2, ADGRE2, HRH4, CLEC4A, CRIM1, GPR160, SELE, OR2J3, TAPT1, GPR21, RXFP4, CXCR3, OPRM1, GPR55, GRM1, GPR149,
OR5J2, OR2L3, TAS2R7, OR1L6, TAAR9, CD79B, ADGRG6, NTSR2, ADGRF5, OR4M2, ANXA9, OR1D5, PRLR, F2RL1, OR51M1, OR56A1, OR2L5, DNER, PTPRR, GPR18, CHRNA5, GPR156, GPR171, OR4A47, PTPRD,
CD3G, HLA-DRA, BMPR1B, OR5D18, MRGPRE, GABRR3, OXGR1, OR2W3, CRHR2, PLXND1, ROR1, OR1J1, OR9G4, GFRA2, KIR2DL4, OR4N2, ADRB3, PTPN6, OR4F17, FFAR3, VN1R5, AXL, TLR4, CD74, KLRC1,
CD4, LPAR3, NPR1, OR6C4, OR7D4, PTCHD3, ABCC8, OR52L1, EFEMP2, EPHB6, NPC1L1, OR6C68, OR4C6, OR5A2, OR7G3, OR10H1, GHR, SORCS3, FRZB, OR1I1, MUSK, OR2AG1, PTPRN2, ZNF219, TAS2R46,
OR51A2, PIGR, OR51D1, OPN4, IL12B, NPY5R, PTGER1, S1PR3, GPR33, HLA-DQA2, IL5RA, OR3A2, FLT4, IL6ST, OR2G3, OR5W2, GPR132, FSHR, OR4X1, ACKR1, HTR1A, IL12RB2, EFEMP1, PTGDR, LTBP4,
OR2Y1, LPAR6, OR56B4, PTCH2, EDNRA, CHRNB4, GABRA4, GABRP, EPHB4, GRM3, GPR150, NTRK2, OR52E4, GPR63, ADRA2C, FZD9, OR5T1, TM2D1, GHSR, OR10G8, PKD1L3, OR4D10, CHRNA1, F2R, OR1L8,
DDR1, KLRC2, RRH, OR52B6, TLR10, NMUR2, OR6B1, OR13J1, TAS2R9, OR6C1, OR4D6, GPR158, IL4R, MRGPRD, OR8H3, GRIK2, MET, MRGPRX1, LILRA1, PTPRU, EPHA5, OR1S2, OR52D1, OR5P2, TLR3,
OR5B17, OR2F1, LGR6, OR5B21, CSF3R, CCR2, OR5AP2, KLRD1, GRIN2C, CALCR, SUCNR1, OR1B1, DRD1, OR1D2, OR56A5, IL22RA2, EDNRB, GFRA1, OR2L8, HTR1F, IL27RA, OR8B3, OR8B8, PROKR2, GRIN3A,
OR1N1, PTCHD4, EPHA10, ADRB1, OR52N2, PLXNA2, TAS2R13, OR5K4, AVPR2, TNFRSF18, GPR78, PLXNB3, OGFR, KRT17, TRIM27, ADORA1, ADGRL1, GFRA3, OR2A5, VN1R2, CNR2, AGTRAP, GPRC5D, GRM5, ADGRE1,
PTCHD1, OR5H2, ADGRG4, OR5D14, OR4C15, OR8S1, OR10P1, OR6C70, GPBAR1, ICAM1, TNFRSF10A, OR13G1, FLT3, MRGPRX2, NMBR, GRM2, FCGRT, BMPR2, P2RY12, IL22RA1, FZD8, AGER, MS4A2, GPR75, ACVR2B,
GPR32, OR5K3, PLXNB2, GABRA1, OR2M5, PRLHR, OR2M4, OR6B3, PLXNA3, OR51T1, OR2L2, PKD2L1, PTPRG, EBP, OR7C2, OR6S1, OR10J3, FFAR4, CX3CR1, ACVRL1, B9D1, CSF1R, OR4A5, GABRB3, CLEC1A,
GRIN1, OR4K17, FZD1, MST1R, HLA-DRB3, OR4A15, OR2A14, EVI2A, GPR61, CHRNA3, OR1J4, OR6A2, ACKR4, OR11A1, FZD2, CXCR2, EPHA6, GPR179, OR2T2, NPFFR2, CHRNB2, TAS2R41, UTS2R, OR52K2, HRH3,
OR14C36, ADGRL3, OR52N1, NRP2, MLNR, KIR3DS1, DISP1, NFAM1, ADGRF3, OR52R1, OR8K1, TAS1R3, ADGRG3, P2RY8, OR52J3, SORCS2, GRIA1, P2RX4, OR2T1, OR1G1, OR1F1, SLAMF1, CRCP, HTR1B, IL23R,
ITGB2, PLXNA4, CSF2RA, OR5H15, OR6Q1, CHRNE, GPR62, DRD3, ADRA1D, PDGFRA, NCR2, GPR153, AVPR1B, MERTK, OR2B11, IL11RA, NPY2R, OR51B6, TLR7, GPR50, SMO, RGR, IFNGR2, ABCA7, GABBR2,
LTK, ADGRF4, IL10RA, EPHB3, SSTR5, OR56A3, TAS2R40, CCR4, OR8I2, OR2B3, RYK, P2RY2, HTR5A, IL17RE, OR13C5, OR6M1, ACKR5, LYVE1, ADGRF1, PTGER2, OR5F1, GABRE, CCKBR, EFNB3, TAS1R1,
OR5AN1, MCHR1, DRD5, OR52H1, OXTR, OR5I1, OR2F2, LTBP1, HTR2C, ADRA1A, CD44, CD3D, LANCL1, OR11H2, PTPRE, OR6K2, SFRP5, GRIK3, PDGFRB, OR6C65, SCTR, RHO, OR10A4, CHRM4, OR4S1,
CLEC2D, TAAR8, FZD3, OR10Q1, ERBB4, GABRA6, TBXA2R, TAS2R20, OR10J1, OR2T8, TNFRSF19, TAS2R5, OR7G1, OR2T29, LRP5, TAS2R8, RXFP1, HTR3D, CCR1, TRHR, IL2RA, ADGRG5, TAS1R2, OR1S1, GP6,
OR2T5, OR52N5, MRGPRF, OR6N1, OR4F21, GABRD, BRS3, FPR3, OR52E2, OR5A1, GPR65, OR2T35, DRD2, OR10R2, TACR3, SSTR1, TAS2R19, ADGRB2, LOC102725035, OR10H4, ADRB2, GPR146, OR2B2, EDA2R, RAMP1,
GRM6, OR3A3, CD79A, CHRM5, OR2AP1, GPR6, OR8H2, IL33R, CASR, OPRL1, GPR31, OR7G2, GABBR1, CCKAR, SSTR4, MTNR1B, GABRA5, OR10J5, SSTR2, CHRM3, TAS2R38, EPHB2, FZD5, SSTR3, PTPRA,
OR5M3, ADGRV1, BDKRB1, SIGLEC8, IFNGR1, OR13A1, OR10A3, FFAR1, LILRB1, CNTFR, OR8D4, MAS1, OR11G2, TUB, MRC1, CCR8, GPRC5B, OR4C16, OR2H2, OR51B4, GPRC5A, PTPRC, BMPR1A, OR52I1, CHRNA2,
OR11H6, ALK, OR6Y1, ELOVL4, OR52B2, OR6K6, VIPR1, PTPRO, OR51B5, MC4R, OR10Z1, ADRA1B, OR2Z1, ADGRG7, OR52E6, OR5M1, GPR37, OR51E1, TSPAN12, CD160, GABRA2, ADORA3, NPR3, OR1L1, ITGAL,
CRHR1, NPR2, IL6R, OXER1, OR13C2, GIPR, TNFRSF10C, PTCH1, OR8U1, GPR82, SORT1, GPR35, OR4C13, ADGRD1, LPAR5, PTGFR, GPR19, IL13RA1, OR13F1, KLRB1, PTPRB, MRGPRX3, OR4M1, CCR5, OR8B12,
P2RY4, OR51I1, OR8G5, P2RY13, OR9A4, HCAR3, OR4D9, OR4D11, GPR162, TACR2, OSMR, GRIA3, GALR1, GPR52, ADGRD2, OR10H5, OR51G1, ADGRG2, CTSH, ADORA2B, EFNA4, ITGA2, NPBWR2, OR1Q1, OR1L3,
GRIN2B, P2RX6, ADRA2B, GPR87, CMKLR1, KISS1R, PTGER3, OR2A4, OR1L4, OR7D2, KLRF1, OR51B2, OR2V2, FLT1, GPR26, C5AR1, CYSLTR2, OR1A1, NPTN, CHRNA6, FAS, OR5H1, OR8J3, OR2C1, GPR4,
INSRR, GPR161, IL2RG, OR2T12, TGFBR3, ITGA11, CCR6, OR1C1, ADGRA3, ACVR1C, EPHA4, TAS2R30, GRIA2, TAS2R50, SEMA4D, CNR1, OPN3, GPR68, GRM4, OR2L13, PTGDR2, OR56B1, RXFP3, OR2S2, GNAT2,
OR6C6, GABRG1, OR51Q1, ADGRE3, OR2H1, SCARF1, IL2RB, IL20RA, C3AR1, TLR6, TAS2R1, TGFBR2, TNFRSF1A, OR10X1, CR2, AMHR2, OR4F5, GPR148, P2RX1, KIR3DL1, EPHB1, IL1RAP, TRPV4, LAG3, TLR1,
CALCRL, ADGRG1, CD27, OR10H3, OPN1SW, IL17RC, F2RL2, OR11H12, OR6N2, QRFPR, OR5K2, OR2D3, TAAR1, TRPV1, GPR183, FGFR1, GPR157, OR4F4, OR13C4, P2RX7, NMUR1, NPSR1, OR10A2, GRID1, CCR3,
OR6C74, OR4K14, OR10A6, OR5AK2, GNAT3, OR6T1, OR8D1, IL9R, PTPRS, OR4P4, OR56A4, HTR3E, P2RY6, OR2T6, GPR101, OR10W1, OR14J1, OPN5, SORL1, OPRK1, OR5M8, LTB4R2, OR4L1, FFAR2, OR2T3,
OR4C11, OR51I2, NISCH, TAAR6, ADGRB3, FGFR2, OR52N4, ACKR3, PTGIR, OR2AG2, OR7E24, SORCS1, SFRP2, KIT, HTR1D, OR9G1, IL7R, CLEC4M, MRGPRX4, OR2AT4, GRIN2D, CXCR6, PTH2R, ADGRE5, SEMA5A,
LPAR4, GPR119, EPHA7, OR1N2, NRP1, GPR135, OR10G3, OR10AG1, OR2AK2, OR7A17, TEK, OR51G2, ERBB2, OR10K1, IL36R, HCRTR2, OR5D13, ADGRB1, OR11H4, OR4Q3, CCR7, XPR1, ROBO1, MPL, MRGPRG,
OR5M9, GPR22, TAS2R10, IL17RB, CR1, CD300C, S1PR1, GPR174, IL10RB, GNRHR, TLR9, OR10S1, HTR3B, PTK2B, GRID2, HCRTR1, OR52E8, OR2D2, PTPRK, S1PR4, OR2B6, IL17RD, HTR3C, MR1, EPHA2,
ENG, LTB4R, OR9K2, S1PR2, TAAR5, OR6X1, OR52M1, GPR15, OR2T10, OR5T3, GP1BA, ADRA2A, FGFRL1, OR5P3, GPRC5C, ABCC9, NPFFR1, OR10K2, OR4F15, OR9A2, OR2W5, OR9Q2, OR8A1, OR51V1, HTR3A,
OR4K15, HTR6, LGR5, OR6P1, OR4C12, ABCA1, OR8H1, ROBO2, ROS1, ADGRA1, ACVR1B, OR7C1, IL20RB, HTR4, GRIK5, OR2T33, OR4F6, OR12D3, GPR143, CHRNG, FCER1A, RET, P2RY1, GALR2, GPR20,
CD72, GABRB2, GABRG3, IGF2R, GABRR1, OR14I1, OR6B2, AGTR1, HTR2A, TNFRSF8, OR4K13, GPR39, GPR45, PROKR1, OR5D16, KIR2DS1, CD247, HRH1, GPR176, OR2C3, NPY1R, OR51A4, OR6C3, CLDN3, TNFRSF25,
OR2M7, OR51S1, OR2V1, IL18R1, OR4D1, CXCR1, CXCR5, IL31RA, ADCYAP1R1, HLA-DQB1, KDR, OR1M1, GPR17, TPRA1, IGF1R, GLP2R, P2RY14, OR9I1, HLA-DPA1, PTPRF, OR8G1, NPBWR1, HTR7, IFNAR1, TAS2R31,
LRP5L, OR4K5, OR2AE1, GRIK4, LHCGR, F3, OR2T34, OR5T2, GABRG2, VN1R1, ACVR1, TSHR, OR5H6, OR4N5, IL15RA, OR2M3, GPRC6A, PTH1R, HCAR1, FZD4, OR13D1, FZD10, OR51E2, LEPR, VN1R4,
OPRD1, OR4D5, EDAR, ANTXR1, OR52W1, GRIK1, OR13C8, CSF2RB, SFRP1, EFNA3, OR2A25, IL12RB1, OR8J1, TLR2, GFRA4, OR2T11, VLDLR, OR13H1, IGSF6, OR5AC2, GPR173, PTAFR, NTRK1, OR7A10, IL17RA,
HRH2, GRPR, OR5L2, GPR25, OR51F2, VIPR2, CYSLTR1, GPR85, IL1R1, OR10C1, P2RX3, INTS6, PTPRM, NGFR, GRM7, TNFRSF4, OR8K5, AGTR2, F2RL3, SIGMAR1, ACKR2, GALR3, LPAR2, FCGR1BP, OR5V1,
OR5B3, GABRQ, OR6V1, TGFBR1, ADGRF2P, TAS2R39, OR11H1, DRD4, BDKRB2, IFNAR2, OR5C1, GRM8, PTGER4, OR4S2, TAS2R4, HLA-DOB, OR6K3, CELSR1, EPHA8, TNFRSF1B, FZD6, FGFR3, OR10G7, OR12D2, GPR139,
MC5R, KLRC3, OR4C3, OR4K1, CHRM1, TAS2R60, TIE1, NLRP6, OR2G6, CCR9, P2RX2, FZD7, INSR, GPR141, TNFRSF11A, SLC22A17, EGFR, GPR3, OR10H2, GPER1, M6PR, OR10G9, P2RY10, OR2M2, OR3A1,
IL13RA2, OR6C76, MC3R, P2RX5, EPOR, OR4X2, GRIN3B, TULP1, OR10V1, TNFRSF14, OR5B2, GPR37L1, TACR1, S1PR5, OR8B2, OR2T4, IL1RAPL2, XCR1, GPR27, OR6C2, PLXNB1, OR5H14, GP1BB, CD69, OR11L1,
IFNLR1, IL21R, GABRA3, UNC5C, LILRB5, LPAR1, ROR2, LRP8, BCAM, OR5AU1, LGR4, HPGD, CELSR2, OR14A16, PLXNA1, OR4B1, EPHA1, NTSR1, OR8B4, OR7A5, HLA-DOA, GPR142, OR8D2, OR8U3, EBI3,
DDR2, OR5M11, OR52A1, OR6C75, LRP6, TAS2R3, FCGR2C, ADGRL4, HTR2B, DCC, IL1R2, GRIN2A, CD3E, PTPRZ1, HLA-DQB2, OR2K2, MC2R, P2RY11, OR8K3, TAS2R43, OR10A5, OR2A12, CD14, OR10AD1, OR52B4,
GABRB1, THBD, CELSR3, CD5, OR1J2, OR8U9, RXFP2, TNFRSF10D, GCGR, TAS2R14, FPR1
